Gene list: MP_COLORLESS_URINE
Species: Mus musculus
Database: MSigDB 2026.2.Mm, Mammalian Phenotype Ontology
Description: absence of the usual straw-coloration of the urine
Exact source: MP:0011413

Members (8):
Aprt, Cys1, Aga, Mocos, Ttc7, Vamp8, Aqp2, Pdss2
